# aqp2

Organism: Homo sapiens
Source: Harmonizome dataset GeneRIF Biological Term Annotations
Set type: biological term
Association: gene-biological term associations from literature-supported statements describing functions of genes
Measurement: association by literature curation

aquaporin 2 (collecting duct). This gene encodes a water channel protein located in the kidney collecting tubule. It belongs to the MIP/aquaporin family, some members of which are clustered together on chromosome 12q13. Mutations in this gene have been linked to autosomal dominant and recessive forms of nephrogenic diabetes insipidus. [provided by RefSeq, Oct 2008] (NCBI Entrez Gene Database, 359)

Genes (14):
ANXA2 AQP2 AQP3 AQP4 AQP5 AQP9 AVPR2 F8 HSPA8 NFAT5 RAB11FIP1 SLC22A2 TMEM205 VWF
